microRNA set: neurotransmitter loading into synaptic vesicle (GO:0098700)
Species: Mus musculus
Database: miEAA, GO Annotations indirect mature

microRNAs (24):
- mmu-miR-19b-3p
- mmu-miR-324-3p
- mmu-miR-467b-5p
- mmu-miR-1199-5p
- mmu-miR-129-5p
- mmu-miR-202-5p
- mmu-miR-129-2-3p
- mmu-miR-301b-3p
- mmu-miR-712-5p
- mmu-miR-3470a
- mmu-miR-425-5p
- mmu-miR-24-3p
- mmu-miR-362-3p
- mmu-miR-129-1-3p
- mmu-miR-3085-3p
- mmu-miR-3064-5p
- mmu-miR-1306-5p
- mmu-miR-362-5p
- mmu-miR-136-5p
- mmu-miR-340-5p
- mmu-miR-329-3p
- mmu-miR-1896
- mmu-miR-331-3p
- mmu-miR-17-5p
